Organism: Sus scrofa
Source: Gene Ontology annotations
Aspect: biological process
Evidence codes: IBA biological aspect of ancestor; IEA electronic annotation; ISS sequence or structural similarity

Genes annotated directly (6):
- ATG16L1 (autophagy related 16 like 1): involved in, IEA; IBA
- ATP2A2 (ATPase sarcoplasmic/endoplasmic reticulum Ca2+ transporting 2): involved in, ISS; IBA; IEA
- BECN1 (beclin 1): involved in, IBA; IEA; ISS
- RAB1A (RAB1A, member RAS oncogene family): involved in, ISS; IBA
- RB1CC1 (RB1 inducible coiled-coil 1): involved in, IEA; IBA
- STING1 (stimulator of interferon response cGAMP interactor 1): involved in, ISS; IBA; IEA

Genes annotated directly: involved in, IBA; IEA (19):
- ELAPOR1 (endosome-lysosome associated apoptosis and autophagy regulator 1)
- TMEM41B (transmembrane protein 41B)
- ATG14 (autophagy related 14)
- RUFY4 (RUN and FYVE domain containing 4)
- AMBRA1 (autophagy and beclin 1 regulator 1)
- UBQLN1 (ubiquilin 1)
- ATG2A (autophagy related 2A)
- ATG5 (autophagy related 5)
- ATG3 (autophagy related 3)
- PIK3C3 (phosphatidylinositol 3-kinase catalytic subunit type 3)
- ULK1 (unc-51 like autophagy activating kinase 1)
- ATG101 (autophagy related 101)
- RAB33B (RAB33B, member RAS oncogene family)
- TP53INP2 (tumor protein p53 inducible nuclear protein 2)
- STX12 (syntaxin 12)
- RAB23 (RAB23, member RAS oncogene family)
- ATG4B (autophagy related 4B cysteine peptidase)
- EMC6 (ER membrane protein complex subunit 6)
- ATG4C (autophagy related 4C cysteine peptidase)

Genes annotated directly: involved in, IEA (9):
- WIPI1 (WD repeat domain, phosphoinositide interacting 1)
- ATG16L2 (autophagy related 16 like 2)
- TRIM32 (tripartite motif containing 32)
- WDR45 (WD repeat domain 45)
- TRAF6 (TNF receptor associated factor 6)
- ATG13 (autophagy related 13)
- AP4M1 (adaptor related protein complex 4 subunit mu 1)
- WIPI2 (WD repeat domain, phosphoinositide interacting 2)
- ATG12 (autophagy related 12)

Genes annotated directly: involved in, IBA (15):
A0A4X1VC33, ATG10, ATG2B, ATG4A, ATG4D, ATG7, BECN2, GABARAPL2, MAP1LC3C, RAB43, TCIRG1, TP53INP1, UBQLN2, ULK2, ULK3

Further genes annotated to more specific terms (10):
LRBA, RETREG1, A0A5G2QRP7, PACS2, RETREG2, ATG9A, ATG9B, IRGQ, BNIP3, RETREG3

GO term: autophagosome assembly
The formation of a double membrane-bounded structure, the autophagosome, that occurs when a specialized membrane sac, called the isolation membrane, starts to enclose a portion of the cytoplasm.
Identifier: GO:0000045
Synonyms: autophagic vacuole assembly; autophagosome biosynthesis; autophagosome formation
Parent terms: is a organelle assembly; is a autophagosome organization
Child terms with annotated genes: protein localization to phagophore assembly site (10); substrate localization to autophagosome (6)
